MAL (mal, T cell differentiation protein (MAL blood group))
Homo sapiens, TFLink, small- and large-scale evidence

Targets (2):
MMP9, MYL9
